resistance to chemicals: increased (sodium fluoride)
Saccharomyces cerevisiae S288C, Saccharomyces Genome Database phenotype annotations

Parent terms: is a resistance to chemicals: increased

Genes whose perturbation gives this phenotype (1):
- IPP1 (inorganic diphosphatase IPP1): overexpression, classical genetics, increased fluoride resistance in under both fermentative and respiratory conditions PMID:40005593
